Organism: Homo sapiens
Source: Enrichr library Tissue Protein Expression from ProteomicsDB
Set type: proteins with high abundance in a cell line or tissue by mass spectrometry
Resource: https://www.proteomicsdb.org/

Genes (301):
CAV2, LCE3D, RPL31, MARK3, BARX1, TM9SF3, RNF213, TNPO2, CYFIP2, MYBBP1A, FAM163A, NIN, CSRNP3, BCAR1, EXOC4, FASN, VPS53, C4orf36, STOML2, PI4KA, MYOF, MBOAT1, LMF2, TUBA1C, ATP5MG,
JAK1, COPG2, TM4SF20, ATP6V1H, NDUFB11, RPL19, WLS, ZEB1, FARSA, CTSD, PRRT2, PRKD2, NADSYN1, S100A8, NBEAL1, SIRT3, PXMP4, TMEM41B, SLC33A1, HSD17B4, TBCD, DOLK, GABRA5, ATP5PB, PPP2R1A,
UBE2L6, MAP3K4, DOP1B, ACADVL, CYFIP1, ZFP82, ANO5, FDPS, THADA, TANK, OXA1L, TOR4A, CASTOR3P, RPS2, COX6C, TAOK3, MAPKAPK5, APOB, HINT1, LIMS1, TJP2, DNAJA2, BTAF1, HTT, IQGAP1,
IL12RB1, NPEPPS, OR5AC1, ABCD3, TMCO1, MTAP, AP1G1, LPCAT3, SEPTIN9, NDC80, LINC00299, NIBAN2, AHNAK, TMEM43, OAS2, S100A9, INCENP, CAPN2, ICMT, RNF125, RRP12, SLK, RPL12, DHRS12, SMPD4,
CS, SAXO1, YWHAG, UNC45A, NDUFB9, PRDX1, MAP3K14, TMA16, ZNF430, C1orf87, RNPEP, A1CF, SEC16A, KDELR2, COX4I1, ZNF10, AMPD1, LRRFIP1, DLAT, PIGT, MST1R, CCDC138, PDCD6, FAM182A, YWHAH,
FGFR3, SAMM50, WASHC4, SPTAN1, EPPK1, COQ10A, GRM1, TESK1, PEX11B, GPNMB, LTA4H, SSR4, ERH, ATM, INS, TARBP1, MAPK11, CTSA, INTS2, GAPDH, PHKA2, RPS14, SPMIP2, SRD5A3, EEF1G,
COG7, SLC16A1, YRDC, KRT15, CEP164, FRYL, EML6, PAQR7, TYMP, YWHAQ, DSG1, LIMK1, RPL4, SACK1F, FGFR2, CCDC57, CSNK2A1, HSPD1, BDH1, MARCKS, HEATR5A, COG5, PIGO, HEATR5B, PCBP1,
MAP4K5, RPS6KA3, EMD, ELOVL5, ALG12, GAMT, RER1, PRKAB1, ATP2A2, KRT4, SLC35E1, HACL2, RPS25, SACK1A, ITPR3, SLC25A12, KHSRP, EBPL, PPL, AOC2, CERS3, ADCK1, SKIC3, CEPT1, AGPAT2,
TUBA4A, CTNND1, NLRP13, NLRC3, GRK3, WFS1, ANXA2P2, SACK1D, SEC24C, YWHAZ, ECI1, UBE3C, IL27, HNRNPF, CERS2, PSME1, JUP, COX5A, ZBTB25, SLC61A1, TEX264, LCLAT1, RPS9, DAD1, LRP1B,
MBOAT2, SPG7, KIAA0408, ACAD9, BUB3, COXFA4, LRPPRC, SV2B, PRKAG2, TESK2, ZNF23, ARFGEF2, YWHAE, UPP1, RPS18, FBXO10, TGFBR2, RPN1, PRKAG1, CSNK1G3, TNS3, EBP, EPHA7, SIK1, GRSF1,
HLA-DRB5, HSD17B10, KRT13, SACK1H, XPO7, IRF5, MAPK9, TIMM50, ALDH16A1, MCCC2, DNAAF5, SAMHD1, ZAR1L, RBFOX2, BCAR3, ACVR2A, UCN3, ABCD1, YWHAB, RPL27A, ABCC1, EHD4, GOT1, CNOT1, ISG15,
IKBKE-AS1, TRAF7, TNFRSF10D, SCD5, L3MBTL1, CIBAR2, MDK, TMBIM6, SYPL1, TUBB3, ASS1, GUCA1B, ACAD10, HADHB, LPGAT1, SUN2, MAP3K2, HPGD, ADGRG1, DYNC2H1, COX5B, KIAA2013, ATP1A1, CSTB, ILK,
RPL35

Set: CAL-33 cell
